Organism: Homo sapiens
Source: ChEA3 tissue library, liver
Content: genes co-expressed with the factor in samples of this tissue

Co-expressed genes (300):
BCDIN3D, TRIM72, MTHFD2P1, PPM1N, EYA1, MYOG, GPR85, SYT14, RPGRIP1, HMGN1P14, GDPGP1, RNASEH2B, CTD-2062F14.2, GCM1, ADRB1, LMO3, CD3G, RP11-43P5.1, RP11-93O17.2, FAM110D, PCNX2, EFR3B, PCDHB1, CELF5, PPIL6,
CDKL1, RP11-113I24.1, CACNA1A, DNAJB5P1, LLNLF-187D8.1, UBTFL9, RPS3AP46, ZNF66, CSF2RA, DCUN1D3, RP5-994D16.11, RP5-928E24.4, MYO3B, KIAA1210, DPP6, LRRC37A, ALG14, RP11-350G24.2, CPEB1, FAM76A, ELAVL3, CNR2, RP11-358L22.2, ZNF333, RPS2P45,
RP11-154D6.2, SCRG1, SERAC1, GPATCH2, EMX2, RAD52, GABBR2, GBP1P1, RP11-820K3.2, DCLRE1C, GRIA4, ZNF284, MSX1, WNT3, AC091493.1, CHST5, RP11-354K4.1, USF1, SCUBE1, ZNF268, TRO, BLTP3A, OR7E148P, PARD6B, NEK8,
FGF8, RP11-112L18.1, SLC25A48, TOX4, RSRC1, PGBD4, SENP2, TIMM50, RPL23A, IL5RA, SLC26A4, KLLN, RP11-451G4.2, FAM110B, RP11-701H24.9, CNKSR2, CRB1, SHOX, CCR4, HTATSF1P1, TRIML2, SFI1, NOP58, AC003002.6, TIAL1,
OR7E55P, TNFSF13B, NOP56, ZNF280B, MIR9-1HG, ZNF70, BROX, PDGFA, RPL3, SLC60A2P1, CYCSP35, RP11-435I10.5, CBLIF, RPL7AP64, SUZ12P1, SPATA17, FBXL17, CDC42SE1, C10orf67, UBTFL11, HINT3, RP11-503N18.5, KXD1, FKBP9P1, TBR1,
KCNJ3, PHB2, PIGX, CDC5L, CSKMT, MAGED4, MAB21L1, KAT7, ARHGAP44, SNHG33, RP11-540D14.8, RBM14-RBM4, ADCY9, AC004386.4, GRM3, CD47, AC008686.1, RNASEH1, SLU7, CYP2T3P, RIPPLY3, CTC1, FGF18, ZSWIM1, ZDHHC15,
ZNF414, C19orf44, TNFRSF13C, PSG2, SNHG32, RAD51C, ZNF527, U2AF1L4, KB-1592A4.16, ZNF652, TAF1D, TRIM41, CFAP157, RANBP1, SRGAP2B, RP11-344N17.6, ZNF26, TPTE2P2, RP5-1106H14.1, SCAND3, RP11-346J10.3, MMACHC, KCNJ13, DDX43P1, RP11-451O18.1,
ZNF100, STAG2, NXPE1, LNP1, ERHP1, RBMXL3, ANKRD13D, KLHL30, RHD, AC009506.2, BAG4, DAAM1, ZNF285, LYPD4, RP5-1121H13.1, FSD2, RP11-308D16.1, RP11-185O21.1, CEP83, ZRSR2, ERCC4, ZNF546, FAF2P1, RAD54L2, RP11-584P21.4,
MS4A2, SUMO2P6, MAPK6P4, KRTAP5-4, AC083899.1, NMD3, MTCYBP15, HAUS5, MIMS1, RP11-537I16.2, RP11-146N23.1, CCNDBP1, SLITRK2, ABC7-42418200C9.1, RP4-569D19.5, AC104297.1, RP11-708H21.1, FABP2, RBMX, CH17-125A10.1, C9orf78, RP11-54I5.1, ATP5PBP7, SIX3, RP11-473P24.2,
UBAP2, ZNF320, DPPA4, GNL3, RBFOX3, RPL34P18, SLC30A7, DBX1, EIF4A2, ZNF578, PPIAL4G, AFG3L2P1, CCAR1, RP11-420K10.1, DNAJB12, BTBD9, SLITRK4, KB-1247B1.1, RP5-862P8.3, UST, KB-1980E6.2, RP11-612J15.3, RP11-552E4.3, DKC1, C12orf57,
KCNA4, MON1B, CTD-2033A16.2, COX7C, GJD2, RP3-425C14.7, VDAC1P6, RAB12, RP11-477G18.1, RP3-468K18.7, C16orf54, KCNK16, SYCP3, ANKS1B, NDUFS7, VAMP2, KHDC1, HNRNPA1P54, TMEM107, UBE2V1P2, KCNMB1, EIF1AXP2, SDC3, NPM1P14, RPS6P7,
CPA2, SETP5, RP3-468K18.5, SAG, CACNA1D, CCNL1, PLAG1, ATP4A, LRRC4C, PDGFRL, TNIP3, MALRD1, GDAP2, KIF3B, ZSCAN23, NABP1, MARVELD2, CTD-2554C21.1, SPMIP8, WBP1, SMARCC2, DDX39B, RP11-480O10.2, H4C2, OR2A13P

Transcription factor: ZNF688 (zinc finger protein 688)
